Organism: Gallus gallus
Source: Gene Ontology annotations
Aspect: cellular component
Evidence codes: IBA biological aspect of ancestor; IEA electronic annotation

Genes annotated directly (7):
- BCAS2 (BCAS2 pre-mRNA processing factor): part of, IBA; IEA
- CDC5L (cell division cycle 5 like): part of, IEA; IBA
- CTNNBL1 (catenin beta like 1): part of, IBA; IEA
- CWC15 (CWC15 spliceosome associated protein homolog): part of, IEA
- HSPA8 (heat shock protein family A (Hsp70) member 8): part of, IEA
- PLRG1 (pleiotropic regulator 1): part of, IBA; IEA
- PRPF19 (pre-mRNA processing factor 19): part of, IEA; IBA

Genes annotated directly: part of, IBA (4):
- RBM22 (RNA binding motif protein 22)
- ISY1 (ISY1 splicing factor homolog)
- SYF2 (SYF2 pre-mRNA splicing factor)
- CRNKL1 (crooked neck pre-mRNA splicing factor 1)

GO term: Prp19 complex
A protein complex consisting of Prp19 and associated proteins that is involved in the transition from the precatalytic spliceosome to the activated form that catalyzes step 1 of splicing, and which remains associated with the spliceosome through the second catalytic step. It is widely conserved, found in both yeast and mammals, though the exact composition varies. In S. cerevisiae, it contains Prp19p, Ntc20p, Snt309p, Isy1p, Syf2p, Cwc2p, Prp46p, Clf1p, Cef1p, and Syf1p.
Identifier: GO:0000974
Parent terms: is a protein-containing complex
